Organism: Homo sapiens
Source: Harmonizome dataset Reactome Pathways 2024
Set type: pathway
Association: protein-pathway associations from curated pathways
Measurement: association by literature curation

Genes (12):
BRCA2, FEN1, LIG3, MRE11, NBN, PARP1, PARP2, POLQ, RAD50, RAD52, RBBP8, XRCC1

Gene set: HDR through MMEJ (alt-NHEJ)
Link: https://reactome.org/PathwayBrowser/#/R-HSA-5685939
